TG(20:3(5Z,8Z,11Z)/20:4(5Z,8Z,11Z,14Z)/20:4(8Z,11Z,14Z,17Z))
Homo sapiens, Harmonizome dataset HMDB Metabolites of Enzymes

Link: http://www.hmdb.ca/metabolites/HMDB51224
Set type: metabolite
Association: protein-metabolite associations by manual literature curation
Measurement: association by literature curation

Genes (34):
MOGAT1, DGAT2, CES1, LIPA, APOA4, MOGAT2, CEL, LPL, CPT1B, APOE, APOC3, MGLL, PNLIPRP2, APOA1, PNLIPRP1, DGAT1, PNPLA3, APOA5, CPT2, LIPC, APOB, LIPE, PNPLA4, LIPG, PLB1,
CPT1A, MOGAT3, P4HB, MTTP, CETP, PNLIP, LIPF, SLC27A1, CD36
